pathwayspecific
Homo sapiens, Harmonizome dataset GeneRIF Biological Term Annotations

Set type: biological term
Association: gene-biological term associations from literature-supported statements describing functions of genes
Measurement: association by literature curation

Genes (8):
- CD44 (CD44 molecule (IN blood group))
- WNT1 (Wnt family member 1)
- GLP1R (glucagon like peptide 1 receptor)
- NANOG (Nanog homeobox)
- CYP19A1 (cytochrome P450 family 19 subfamily A member 1)
- STAT3 (signal transducer and activator of transcription 3)
- MIR21 (microRNA 21)
- GCG (glucagon)
